Organism: Homo sapiens
Source: ChEA3 tissue library, breast
Content: genes co-expressed with the factor in samples of this tissue

Co-expressed genes (300):
INPP5A, TMEM216, RP4-801G22.3, KB-1090H4.2, NPHP3-ACAD11, RP1-253B10.1, GCM2, RPL23P11, RP11-561C5.7, RP5-860F19.8, CH17-223I5.7, RP11-534P19.1, ASS1P4, RP11-498M14.2, PLA2G2E, FOXD2, OR1X5P, LA16C-349E11.1, SIGLEC29P, PDHA2, RTEL1P1, CRYBB3, SHANK1, MTND1P33, CH17-223I5.1,
RP5-1136G2.1, RP11-263K4.1, LYPLA2P1, RP11-71B7.1, RP11-331H2.4, PRELID3BP2, RP11-113K21.1, SAPCD2P1, RP11-684B20.1, RP11-1236K1.8, AK8, NRG2, DNAJC19P1, CTD-2503O16.3, RP11-356O22.4, RCC2P1, CAMK1G, GRPEL2P3, RP11-366M4.15, DGKZP1, RP11-588F10.1, C11orf71, FAM218BP, MOS, SLC25A6P4,
GAPDHP37, IGHV1-17, CYP2C56P, RP11-106M3.5, RP11-1030E3.2, TTC23L, MRPL22P1, GOLGA8Q, AP000648.3, TPST2P1, CTD-3148I10.9, SNX18P24, ARPC3P5, GAPDHP36, NATP, RP13-210D15.4, BECN1P2, IGFL1P2, RP11-529A4.16, STPG3, ABCF3, RP11-613H2.3, AC226150.3, AC114812.5, RBP3,
LRRC52, CCDC116, RP1-276J11.3, ATP5F1AP1, OR1X1P, AC016908.1, RPL29P32, KRT127P, SPMAP2, GOLGA6B, AC080002.1, CTD-2353N24.1, GCSHP4, RP11-807H22.6, RP5-849L7.1, TRAF7, LDHAP1, RP11-1H8.6, MTCO3P31, MPO, VN1R37P, RP11-613M5.1, PSMB11, OR5A1, RP11-524L6.4,
RP11-271K11.5, ARAFP2, KRT18P43, CTD-2324A24.2, AC000095.9, INHCAP, UBE2CP1, ELAC2, RP11-403B2.3, RPSAP37, FAM120A, AP000445.2, RP11-589M4.4, RP11-2A1.1, RP11-795A2.3, SEPHS1P6, RP1-37N7.5, KRT8P26, LRRC37A12P, KRT18P16, RP11-573C10.1, C12orf42, KRT17P2, RP1-106C24.1, PPP1R1AP2,
AC008984.6, RP11-550I15.1, NRADDP, AC136616.1, TAS1R3, RP3-401D24.1, SNX18P25, PRTN3, SPAST, ST13P2, HMGN2P46, MEFV, KRTAP25-1, ANG, RP11-232D9.1, GOLGA8CP, OCSTAMP, H2BW1, MEF2B, ADRA1D, TRBV7-6, SLC2A8, MYF5, TRBV29-1, RP11-333A23.2,
KRTAP19-4, KRT126P, VENTXP5, MS4A18, ADAMTS7P4, OPTC, FRG2LP, IGHV7-81, POM121B, AC104389.31, RP11-432M8.20, OR5BA1P, RP11-440D17.6, RPS26P55, GOLGA8DP, SPSB4, OR1G1, ALG1L10P, STK24P1, PRAMEF31P, STRA8, RP11-95I19.1, RP11-298A10.1, RP11-252O18.2, AC012075.1,
RP11-167N4.4, CYP2G2P, IGKV2-14, GRIK3, PDE9A, CTRB2, FRG2MP, USP44, RP13-395E19.2, TTLL8, CTD-2012B7.1, RP11-794P6.2, CTC-448F2.6, LIN7B, ABHD17AP5, NLRP9P1, KCNN1, OR51L1, CTB-31N19.2, RAB42P1, OR11J5P, POLR2MP1, C6orf89, RNF19BPX, RUFY4,
BCL9P1, RP11-313E19.1, FANCD2P2, UMOD, RP5-1193P9.2, LTK, HNRNPA1P31, RP11-309L24.4, SLC17A3, ZNF792, MMP26, MYO15A, CEP83, RPL10AP1, NLRP14, ASB10, LIAT1, ACTR3P2, HNRNPA3P10, VTI1A, NKIRAS2, OR6C69P, CHMP4BP1, PPP1R35, KRT24,
ZNF184, NIPA2P2, RP11-351I21.6, FKBPL, RP11-215G15.4, CACNA1E, RP11-146D12.6, RP11-327I22.3, ZBED8, CSPG4P10, LCT, SMG8, OR5D17P, OXSM, CTXND1, CDK8, AC130360.8, RP11-748H22.1, NLRP2B, ZNF622, RIN1, ZBTB9, HCG4P7, KRT17P1, PRR32,
RP11-5N19.3, NHLRC1, RPL12P26, FAM194C, SLC36A1, ALKBH1, BTF3L4P2, RP11-9E13.4, DNM1P51, DLEC1P1, PSMD10, BOD1, RP11-463O9.1, MAIP1, NUP54, ZNF222, OR4C14P, RP11-145E5.5, CCDC92, SNX30, RAB19, RP11-751L19.1, C3orf86P, ZNF627, TBC1D3P5,
FOXB1, MMADHC, AC104306.4, LYSET, NIF3L1, EIF4BP2, ZNF180, POLR3F, IL9RP2, ZBED8L, DEFB108E, TRIAP1, GPR42, UBE2FP1, OR52E4, PRORP, FTCDNL1, MOAP1, PKMP2, CD7, MAGEB17, TAF1B, TAF7, FTSJ3, RP11-526D8.11

Transcription factor: ZKSCAN4 (zinc finger with KRAB and SCAN domains 4)
